# RHEIN

Organism: Homo sapiens
Source: Harmonizome dataset DGIdb Drug Targets 2026
Set type: drug
Association: protein-drug associations by data aggregation and curation
Measurement: association by data aggregation

An anthracene that has formula C15H8O6. (Chemical Entities of Biological Interest Ontology, CHEBI_8825)

Genes (22):
- PTPN7 (protein tyrosine phosphatase non-receptor type 7)
- HSP90AB1 (heat shock protein 90 alpha family class B member 1)
- GLS (glutaminase)
- WRN (WRN RecQ like helicase)
- BLM (BLM RecQ like helicase)
- RORC (RAR related orphan receptor C)
- HSP90AA1 (heat shock protein 90 alpha family class A member 1)
- ALOX15 (arachidonate 15-lipoxygenase)
- RECQL (RecQ like helicase)
- POLH (DNA polymerase eta)
- APEX1 (apurinic/apyrimidinic endodeoxyribonuclease 1)
- POLB (DNA polymerase beta)
- FEN1 (flap structure-specific endonuclease 1)
- POLI (DNA polymerase iota)
- POLK (DNA polymerase kappa)
- KDM4E (lysine demethylase 4E)
- BAZ2B (bromodomain adjacent to zinc finger domain 2B)
- HSD17B10 (hydroxysteroid 17-beta dehydrogenase 10)
- KDM4A (lysine demethylase 4A)
- MAPT (microtubule associated protein tau)
- NFE2L2 (NFE2 like bZIP transcription factor 2)
- EHMT2 (euchromatic histone lysine methyltransferase 2)

Link: https://dgidb.org/results?searchType=drug&searchTerms=RHEIN
